LINC01709
Homo sapiens, Enrichr library lncHUB lncRNA Co-Expression

Set type: genes whose expression correlates most with the named gene across public RNA-seq samples
Resource: https://amp.pharm.mssm.edu/lnchub/

Genes (100):
TWNK, QARS1, GART, RPSA, RFT1, DCTPP1, PRIM1, C3orf38, COMMD1, RPL41, RPL17-C18orf32, RPS27, EIF3E, EIF3L, TIMM9, CWF19L1, FANCD2, UBE2E1, RACK1, BTF3, PHB2, CNOT10, NOA1, RPS10, RPS7,
RPL18A, NUP35, RPS3A, LSM2, IMPDH2, RPS12, RPL26, RPS14, NIF3L1, CHCHD3, RPL29, C9orf43, WDR12, RPS27A, NUP37, TEX10, RPS29, RPL32, RPL31, RPL4, LYRM4, FANCD2OS, QRICH1, CCT4, GNL3,
RPL7, RPL14, UQCRHL, UBA3, C1QBP, CCNB1IP1, RPL15, RPS23, ADSL, RPLP0, EEF1B2, ATG10, RPL17, RPS25, RPP14, RPS15A, RPL10A, RPL13A, RAD18, RPS18, RRP9, RPS10-NUDT3, RPS13, RPS6, RPS5,
RPL37A, RPS3, ZRANB3, CDC25A, SNRNP40, DPH5, APEX1, EIF3F, RPL5, RPL30, PDCD2, RPS4X, EEF1A1, NGLY1, TIPIN, HTD2, ABRAXAS1, RPL6, RSL24D1, RPS17, NLE1, RSL1D1, LSM3, RPS8, RPL27
